Organism: Homo sapiens
Source: Alliance of Genome Resources disease annotations
Evidence codes: IAGP association of genotype and phenotype

Associated genes (1):
- COASY (Coenzyme A synthase): implicated, IAGP

Disease: pontocerebellar hypoplasia type 12
A pontocerebellar hypoplasia that has material basis in homozygous or compound heterozygous mutation in the COASY gene on chromosome 17q21.2.
Identifier: DOID:0112327
Synonyms: COASY-related pontocerebellar hypoplasia; PCH12
Parent terms: is a autosomal recessive disease; is a pontocerebellar hypoplasia
